Organism: Homo sapiens
Source: Harmonizome dataset TargetScan Predicted Conserved microRNA Targets
Set type: microRNA
Association: target gene-microRNA associations predicted using conserved miRNA seed sequences
Measurement: association by computational motif search

Genes (604):
KHDRBS2, AFTPH, ADCYAP1, DCX, SOCS6, METTL9, USP9Y, RUFY3, GABRB2, TMEM185A, LHFPL3, MID1, GIMAP8, TMEM167A, FAM184A, RNF19A, RNF216, RGMB, YEATS4, RAD23B, ANKRD40, DENND5B, NCKAP1, PDE10A, HERC2,
TP53INP2, ELOVL4, GRIK2, TMCC1, WNT1, RNF139, CENPBD1P, TP53BP1, PGAP1, AFF3, PTPN2, LRP2BP, RAB1A, RTL5, CDYL, SP4, SHROOM2, PTEN, FBXO45, STRBP, GRB2, LRRTM2, TFCP2, FASTKD2, NSG1,
NHS, VSX2, GRIPAP1, MTF2, TBX5, TRIM33, SNRK, ASXL1, KDM5C, AURKA, LBH, MYLK, PDS5A, SPART, AHCTF1, TBC1D9, LRAT, BMP2, KRIT1, PDE4DIP, MCAM, BCL6, RHOBTB3, DLGAP4, CDC73,
ZBTB14, SEPTIN8, RNF214, CASZ1, HECW2, TSPAN14, TENT4B, ADCY9, NR2C2, CSRNP3, HILPDA, PRKCA, UBR3, AGAP3, ETF1, ARHGAP11A, CSNK2A1, NLK, ZYG11B, HHIP, SPEN, KHDRBS1, PRUNE2, GAS7, CHD5,
ADAMTS9, PPP2R3A, CNTN3, MAPRE1, TCF7L1, PHAF1, LMX1A, BAGE2, SGMS2, BAGE4, BAGE5, MTUS2, BAGE3, STARD13, AK4, ZER1, PSIP1, SMARCAD1, PHF21A, MMP11, SOX4, MON2, FAXC, RAI1, TIMM10,
RAD18, PCSK2, NTM, UBAP2L, KDELR2, ATP6V1D, SHB, MSX1, SLC8A1, PTBP2, THAP11, PAPPA, KCMF1, NYAP2, GNB4, ARMCX6, SSH1, PTPRD, SRGAP3, H3-3B, NOG, CERT1, TRIOBP, PMEPA1, NPNT,
MED14, TRIM44, CASK, UQCC1, IKZF2, VAPA, ATP6V1C1, SLF2, GNG12, PDE3A, KCNC4, MED24, AP1G1, FEZF1, PITPNB, IGF2BP2, SH3GL2, SATB2, TTC7A, DPYSL2, PCGF3, BMPR2, ZDHHC5, LMO2, CEP350,
UNK, PCDHA13, PCDHA5, PTPN1, PCDHA8, PCDHA12, PCDHA4, PCDHA7, PCDHA2, PCDHA11, PCDHA10, PCDHA1, PCDHA6, PCDHA9, PCDHAC2, PCDHAC1, SGCD, SLC6A6, PCDHA3, NRF1, INHBB, WDR77, TRERF1, PCGF2, ARL8A,
DYRK2, PTPN9, NFIB, PTPRG, ANKRD17, FBN1, TMEM245, SORT1, KMT2D, CEP85L, TLR4, ANKRD11, SIK2, EFR3B, MEGF10, CHST15, TPCN1, PCDH18, ARHGEF6, IPO5, DACT1, CBX1, BCL2L2, ELF4, FAM120A,
C1orf216, KLF15, PIM1, CEP70, IGSF3, CHMP7, SNX13, PEAK1, RASSF2, OPTN, TATDN2, FXR2, SPRED2, EIF2AK4, HEMGN, FBXO41, CCNQ, JARID2, SERBP1, ITGAM, KITLG, LHX6, FOXK1, KIF3B, DIP2B,
EDA, PAFAH1B1, SOX21, KDM2A, GUCY1B1, ZNF706, RORA, HYCC1, MPDZ, CCDC85A, ITGB3, IRF2BPL, CBX3, TMEM121B, JAG2, TMED10, STAG3L4, FAT4, SMG1, CPSF7, INPP5B, FUT9, KIT, YEATS2, PRPF40A,
ARHGAP23, INO80D, RAB6B, PROK2, ANXA7, PODXL, PSD3, FAM53B, SUGP2, PRRG1, PPP2R2C, PLCB1, SLC23A2, PWWP2A, WASF3, VAPB, KCNQ3, STXBP1, APBA2, DLG2, CSNK1E, RPS6KA3, ATXN7L3B, USP7, ADAM9,
TLX1, IRF1, MCU, PHF13, ESRRG, SEL1L, UCK2, MSL1, FAM43A, GLI3, LHX9, STAT5A, GPR107, DCUN1D3, PCBP1, MATR3, SRGAP2, NAB1, EFNB1, ZFX, UBE2K, COL5A1, MICAL3, SPCS2, PHLDA1,
CTNND1, DTNA, GLG1, C1orf21, ARX, ANKIB1, TENM4, KLHL14, SSR1, OCIAD1, FOXP1, ERG28, DVL1, RLIM, ARNT2, CLCN4, UNC5C, SAP18, SRGAP1, RLF, ZC3H7B, TBC1D10A, IKZF4, TLN2, ZFHX4,
FOXJ3, GPBP1, SEMA6D, L1CAM, PEA15, GORAB, MARCHF6, ANKRD45, FOXF1, KLHL3, MAST2, KCNIP4, GTF2I, BAHCC1, SHISA9, MAML1, TBX2, ADGRL2, CSNK1D, USP9X, MOSPD1, WDR43, NCOA1, CRKL, PLXNA4,
ELMOD1, LIMK1, NOVA1, C6orf136, HMGB1, CRH, HNRNPA2B1, TBC1D12, NF1, YWHAE, MIPOL1, KLHDC1, ROBO2, SLC5A1, FAR1, ZNF148, PI15, FRMD4A, HOXA3, SLC71A2, TMEM108, SYNRG, HDAC5, ZMAT4, PLAA,
MAP3K8, PPP1R8, FERMT2, EYA4, SLC4A11, RYBP, TFAP2B, PPP1R16B, FBXO11, ATG10, FUT8, CELSR3, SRSF1, ARID1A, WDR26, BMERB1, PPP1CB, CBLL1, HDLBP, CDYL2, TMEM201, FZD1, DHX38, NAMPT, VIPR2,
AZI2, SMARCA5, MBNL3, VAMP7, HMGN5, DOK6, PPFIA4, GOLGA2, PCMT1, APLN, JDP2, ZNF598, ZC3H6, AEBP2, LCOR, ERBB3, SBF1, AKIRIN2, PPM1B, ZCCHC24, SLC6A15, SLC7A11, TFAP2A, HECTD4, PAK6,
ACSL3, ETV1, TSC22D2, PPM1H, HNRNPA1, TNPO1, ANTXR1, ARL4A, PHIP, U2SURP, PAM, BAG4, SAYSD1, PCDH11X, ERP44, EIF4H, TMEM64, RTF1, ELF2, TSHZ3, VPS13D, TRA2B, LRP4, ARID4A, PLAGL1,
LRRC59, OPCML, SLC8A2, PDGFRA, MYRIP, SHC3, RALBP1, LIN54, RBM12, UBE2D2, ZMIZ1, ADNP, APC, ICOS, DPYSL5, MCF2L, SORL1, PCBP2, ZRANB1, ANKFY1, DNAJC5, RAP1B, TOX, ARID2, DPYSL3,
RAB31, KPNA6, HOXD9, RBM33, RALGPS1, APPBP2, NOS1AP, TBC1D20, SGIP1, ARHGEF39, CDK5R1, TEAD1, CPEB2, BLOC1S5, CDK12, SPOPL, LOXL2, LRCH2, CPSF6, CYB561, TGFB2, RAB14, TENM2, RAB6A, PPM1A,
TRIP10, GLIS3, RAB2A, ZMYM2, KDM5A, BCL11B, NCOA4, HELZ, PRKAA2, SMCHD1, RUNX1T1, NUS1, ARB2A, ONECUT2, MED12L, PLCXD3, PACSIN1, RBBP4, FZD4, BCLAF3, SLC5A3, PTP4A1, FZD5, SIN3A, BNC2,
GPATCH8, MTDH, DGCR2, SOX6, TNRC6B, DDA1, FOXN3, ZNF507, ERMN, NR3C1, PITPNM2, PEG10, WSCD1, TNRC6C, PDE4D, MGAT3, PPM1E, LINC02898, QKI, BACH1, UBXN7, SLC31A1, POU2F1, LARP4, SLITRK4,
MCTP2, NAA50, VTI1A, LPGAT1, CELF2, FBXO33, LIN28A, CREBZF, CPEB4, VPS53, THRB, ENAH, NUFIP2, ULK2, LSAMP, SEC14L5, CXADR, ZMAT3, BMF, ZBTB39, SHANK2, PKIA, TANC2, FAT3, SP1,
PDE5A, CELF1, PURB, CNOT6L

Gene list: hsa-miR-3941
Link: http://www.targetscan.org/cgi-bin/targetscan/vert_70/targetscan.cgi?mirg=hsa-miR-3941
